Organism: Caenorhabditis elegans
Source: WormBase anatomy annotations

Genes expressed here (6):
- gly-15 (Beta-1,3-galactosyl-O-glycosyl-glycoprotein beta-1,6-N-acetylglucosaminyltransferase 3): WBPaper00041256 | enriched, WBPaper00061340; WBPaper00065841 | uncertain, WBPaper00005030
- B0280.7 (uncharacterized protein): WBPaper00041256 | enriched, WBPaper00061340; WBPaper00065841
- inx-3 (Innexin-3): WBPaper00034741 | enriched, WBPaper00065841
- hlh-2 (Helix-loop-helix protein hlh-2): WBPaper00002826 | enriched, WBPaper00065841
- nlr-1 (Neurexin like receptor 1): WBPaper00037763
- lys-8 (LYSozyme): WBPaper00005281 | enriched, WBPaper00065841

Genes expressed here: WBPaper00034741 (4):
inx-11, inx-7, inx-9, unc-7

Genes expressed here: WBPaper00041256 (5):
nas-12, phat-1, F15D4.5, Y76B12C.3, T05B4.13

Genes expressed here: WBPaper00041256 | enriched, WBPaper00065841 (9):
- phat-2 (ShKT domain-containing protein)
- phat-3 (ShKT domain-containing protein)
- phat-4 (ShKT domain-containing protein)
- phat-6 (PHAryngeal gland Toxin-related)
- scl-3 (SCP domain-containing protein)
- srlf-30 (SXP/RAL-2 family protein Ani s 5-like cation-binding domain-containing protein)
- wrt-3 (Warthog protein 3)
- Y110A2AL.2 (CC domain-containing protein)
- Y8A9A.2 (Flo11 domain-containing protein)

Genes expressed here: enriched, WBPaper00061340 (226):
abts-1, abu-4, acs-2, adal-1, asp-4, atn-1, B0286.1, B0361.3, B0393.5, B0507.1, bam-2, best-11, C01B9.1, C04G2.5, C05D10.4, C05G5.1, C08F1.10, C11D2.3, C11H1.5, C14B9.2, C17H11.5, C17H12.37, C27C12.4, C29E4.17, C30F2.5,
C30G12.1, C31G12.4, C35D10.7, C35E7.7, C39E9.8, C40A11.2, C40A11.3, C47E8.9, C53A5.11, C53D6.8, cdc-14, cdh-1, ced-8, cest-17, cest-34, chts-1, clc-12, clp-2, cpn-1, crh-2, crld-1, crp-1, cutl-13, dex-1, dod-24,
EEED8.18, egl-44, eif-4A3, elf-1, enpl-1, ensh-1, exc-7, exos-4.2, F01F1.15, F07C3.9, F07C6.4, F09C6.11, F09C6.12, F12F6.1, F13E9.11, F14B4.1, F17C11.11, F18E3.12, F19B10.11, F26E4.7, F28B4.4, F28F5.6, F35G12.12, F35G12.5, F38C2.7,
F40E10.5, F40G9.15, F40G9.6, F41G3.3, F43C11.10, F43G6.16, F43G6.4, F49C5.10, F49E11.2, F52B5.7, F52G3.5, F53B3.3, F53G12.9, F54F11.1, F56C3.8, F56C9.8, F56D2.3, fbxb-30, fbxb-31, fbxc-32, fbxl-2, fbxl-5, fmo-3, frm-2, gadr-3,
glb-20, gld-4, glit-1, glo-4, glr-7, gly-3, gmeb-2, ham-1, hgap-2, hil-7, his-24, his-57, htrl-1, hum-2, ire-1, irld-17, itm-2, JC8.7, K01C8.2, K02E10.6, K08C9.5, K11G12.6, kup-1, lat-1, lem-2,
let-522, let-607, lnkn-1, lon-2, mel-11, mtpn-1, nac-2, ncam-1, nhr-162, nhr-242, nhr-41, nhr-66, nmgp-1, nrfl-1, nspg-4, nssp-74, nstp-10, ntl-2.2, oac-8, ogdh-2, pac-1, pdi-3, pdi-6, peb-1, pgp-14,
phg-1, plx-2, ptl-1, ptrg-1, R01E6.2, R07B1.9, R07B7.9, R193.2, ral-1, rbg-3, rec-1, rhi-1, rlbp-1, skr-19, slc-17.4, slcr-46.2, snf-7, snx-27, sptf-3, srg-31, srh-244, srlf-5, sru-1, srx-45, ssp-28,
str-222, sup-37, sys-1, T02E1.8, T03F1.11, T04H1.5, T09A12.8, T09D3.3, T12G3.4, T16A1.10, T22C1.12, T25D10.4, T26E3.5, T26E4.10, T26E4.9, T28C12.6, tag-250, tbc-6, tmem-184, trh-1, trhr-1, trpp-12, ugt-31, ugt-57, W01C8.5,
W03G11.4, W04E12.2, W06D4.3, wdr-48, wshc-2, xbx-9, Y18H1A.8, Y25C1A.2, Y37D8A.16, Y39B6A.42, Y43F4A.1, Y4C6B.7, Y51H7C.10, Y53G8AR.9, Y65B4A.2, ZC84.6, zig-8, zipt-9, ZK1010.8, ZK512.1, ZK666.14, ZK829.9, ZK836.3, ZK896.1, ZK899.2,
ztf-11

Genes expressed here: enriched, WBPaper00061340; WBPaper00065841 (71):
aman-3, B0310.6, C06B8.7, C37C3.12, C50B8.4, ceh-6, cky-1, clec-187, dbd-10, dmd-4, ergi-1, F07C3.3, F08D12.2, F08D12.3, F09F9.3, F16B3.2, F23H11.7, F26F2.8, F28F5.4, F38B6.3, F58D5.3, F59B10.3, fip-2, fnip-2, glam-4,
H27A22.1, hlh-6, idpp-6, irx-1, K04A8.1, K07A1.17, K08C7.1, kin-36, latd-1, lgx-1, lron-1, lron-2, nep-12, nhr-173, oac-49, pha-4, pqn-25, pqn-35, pqn-8, pqn-88, pros-1, pst-1, pst-2, pugs-10, R05G6.9,
R07E3.7, R12E2.8, samt-1, scl-14, smrn-1, spin-2, srlf-31, srlf-4, sym-2, T02E9.5, T09A12.1, T11F8.12, T15H9.5, tpst-2, tsp-13, ugtp-1, W09C3.3, Y57G11A.5, Y9D1A.1, ZK1053.3, ZK863.8

Genes expressed here: enriched, WBPaper00065841 (233):
C15H9.11, R03G8.3, K08D8.6, oac-48, nhr-201, nhr-50, F07C4.6, F41H10.5, C54C8.8, linc-113, abf-2, F41G3.21, ttr-29, F55A4.7, dct-16, nex-2, C32H11.11, C06E1.7, W10C4.1, igeg-2, T20B5.2, M163.8, Y50E8A.5, pcs-1, trf-1,
C18E9.9, lec-10, hex-2, lgc-12, lmd-4, nstp-4, smex-2, scl-5, Y40H7A.4, Y55F3AM.11, T19H12.15, T25E4.2, ZK1055.2, nhr-98, F56H6.2, fut-6, R06F6.14, hpo-38, nhr-183, cest-12, Y43F8B.3, M01A8.1, clec-21, W04G5.8, C07A4.3,
tre-4, nas-5, Y110A2AL.3, srr-6, sshk-1, mfsd-10, T05C1.5, F13E9.9, abf-5, ugt-59, W04B5.3, K09C8.9, lbp-5, C25H3.15, F54D1.6, nhr-231, tat-2, C38H2.2, D1044.7, rabr-2, mtig-1, C43F9.4, phat-8, F35A5.2, C17H11.1,
sams-5, clc-4, Y82E9BR.6, F59A3.13, sma-2, Y47D9A.5, oac-22, C14H10.3, Y62F5A.9, bli-5, C30F2.2, nsph-1.2, F48G7.10, tag-120, srlf-12, T20G5.15, K12H6.12, srg-17, fbxb-66, ttc-36, R09H10.2, C55A1.6, ilys-6, cdd-1, F41G3.10,
Y73F8A.35, F20A1.6, M88.4, W06F12.2, oac-58, pqn-29, gld-2, F46B6.4, scl-24, nhr-170, cyp-33E2, srj-35, phat-5, T25D3.3, F56B6.6, C43F9.5, tmd-2, ttr-26, C54D10.3, bre-2, fbxb-102, idpp-13, nhr-83, frl-1, egg-5,
gtnt-44, dod-6, Y7A5A.11, dpy-19, F28C12.6, C50F2.7, nhr-141, hsp-43, src-2, F41G3.20, R07B7.6, T20G5.8, srlf-32, Y37F4.8, gtnt-24, Y9D1A.2, clec-89, Y24F12A.4, tbc-19, trpa-1, bre-1, K04A8.2, F21E9.2, M04G7.1, C18D4.12,
pqn-75, Y56A3A.6, Y110A2AL.9, F23H12.3, otpl-5, ztf-2, T03D8.8, lido-17, C52B9.8, dbd-12, fbxb-111, C56E10.3, F41G3.19, glna-1, pals-34, R08F11.7, phat-7, Y52B11A.4, atln-2, C06C3.7, C14B1.2, Y41C4A.11, nhr-112, ttn-1, svh-1,
pps-1, lgc-50, F15A4.5, gly-11, lat-2, rsef-1, srh-35, scl-6, F14F9.6, Y24F12A.3, srr-2, T05A10.6, lhfp-4, F53G2.1, F08B12.4, best-9, ZK622.4, W02G9.4, hsp-16.20, Y51B9A.10, F08G2.5, scl-25, cutl-22, srh-169, lmd-5,
lam-3, npr-41, twk-11, T06G6.4, zeel-1, F15D4.4, C06A8.6, ZK418.6, fut-1, kin-6, T05H4.15, nhr-195, C13B4.1, H09F14.1, oac-52, nas-25, strt-10, F08A8.5, F53A9.9, msrp-7, smex-1, phy-4, Y50D4A.10, hpo-15, F56H6.13,
acr-7, nstp-6, tsp-3, lec-6, cpn-4, nhr-199, uda-1, dnj-27

Structure: g2L
Pharyngeal gland cells
Identifier: WBbt:0004526
Parent terms: is a g2
